microRNA set: melanocyte apoptotic process (GO:1902362)
Species: Rattus norvegicus
Database: miEAA, GO Annotations indirect mature

microRNAs (2):
rno-miR-182, rno-miR-96-5p
